Set: chromosome, centromeric region (GO:0000775)
Species: Caenorhabditis elegans
Database: WormEnrichr library GO Cellular Component 2018
Set type: genes annotated to a Gene Ontology cellular component

Genes (9):
baf-1, dpy-28, dscc-1, hcp-3, hcp-4, hcp-6, knl-2, mix-1, smc-4
